Organism: Homo sapiens
Source: Harmonizome dataset Reactome Pathways 2024
Set type: pathway
Association: protein-pathway associations from curated pathways
Measurement: association by literature curation

Genes (16):
- AP2A1 (adaptor related protein complex 2 subunit alpha 1)
- AP2A2 (adaptor related protein complex 2 subunit alpha 2)
- AP2B1 (adaptor related protein complex 2 subunit beta 1)
- AP2M1 (adaptor related protein complex 2 subunit mu 1)
- AP2S1 (adaptor related protein complex 2 subunit sigma 1)
- CLTA (clathrin light chain A)
- CLTC (clathrin heavy chain)
- MYLIP (myosin regulatory light chain interacting protein)
- NR1H2 (nuclear receptor subfamily 1 group H member 2)
- NR1H3 (nuclear receptor subfamily 1 group H member 3)
- PCSK9 (proprotein convertase subtilisin/kexin type 9)
- RPS27A (ribosomal protein S27a)
- UBA52 (ubiquitin A-52 residue ribosomal protein fusion product 1)
- UBB (ubiquitin B)
- UBC (ubiquitin C)
- VLDLR (very low density lipoprotein receptor)

Gene set: VLDLR internalisation and degradation
Link: https://reactome.org/PathwayBrowser/#/R-HSA-8866427
